Organism: Saccharomyces cerevisiae S288C
Source: Saccharomyces Genome Database phenotype annotations

Genes whose perturbation gives this phenotype (1):
- SEC59 (dolichol kinase): conditional, classical genetics, elevated temperature (38°C), dolichyl phosphate levels are reduced to <10% that of wt at 38 deg C, and to 48% that of wt at 24 de PMID:1323123; conditional, classical genetics, elevated temperature (37°C), Dol-P is barely detectable PMID:12213788

Phenotype: chemical compound accumulation: decreased (dolichyl phosphate)
Parent terms: is a chemical compound accumulation: decreased
